Organism: Canis lupus familiaris
Source: Gene Ontology annotations
Aspect: molecular function
Evidence codes: IBA biological aspect of ancestor; IEA electronic annotation

Genes annotated directly (4):
- CXCL11 (C-X-C motif chemokine ligand 11): enables, IEA
- CXCL12 (C-X-C motif chemokine ligand 12): enables, IEA
- CXCL8 (C-X-C motif chemokine ligand 8): enables, IBA; IEA
- ITCH (itchy E3 ubiquitin protein ligase): enables, IEA

Genes annotated directly: enables, IBA (5):
- CXCL13 (C-X-C motif chemokine ligand 13)
- CCL28 (C-C motif chemokine ligand 28)
- LOC106557449 (alveolar macrophage chemotactic factor-like)
- PPBP (pro-platelet basic protein (chemokine (C-X-C motif) ligand 7))
- CXCL10 (C-X-C motif chemokine ligand 10)

Further genes annotated to more specific terms (1):
- TFF2 (trefoil factor 2)

GO term: CXCR chemokine receptor binding
Binding to a chemokine receptor in the CXCR family.
Identifier: GO:0045236
Synonyms: alpha chemokine receptor binding
Parent terms: is a chemokine receptor binding
Child terms with annotated genes: interleukin-8 receptor binding (1); CXCR4 chemokine receptor binding (1); CXCR5 chemokine receptor binding (1); CXCR3 chemokine receptor binding (3)
